# visual behavior

Organism: Danio rerio
Source: ZFIN single-gene phenotypes, by affected structure or process
Aspect: biological process

The behavior of an organism in response to a visual stimulus.

Genes whose perturbation gives this phenotype (104):
- ahr2 (aryl hydrocarbon receptor 2): (process quality) ahr2<osu1/osu1> (SPF 5-D) ZDB-PUB-180302-7
- arl6 (ARF like GTPase 6): (disrupted) WT + MO1-arl6 ZDB-PUB-100330-16; (disrupted) WT + MO3-arl6 ZDB-PUB-100330-16
- axin1 (axin 1): (disrupted) axin1<tm213/tm213> ZDB-PUB-190414-1
- bbs4 (Bardet-Biedl syndrome 4): (disrupted) WT + MO3-bbs4 ZDB-PUB-170525-8
- bld: (quality) bld<s394> ZDB-PUB-060503-2
- bum: (disrupted) bum<tg413/tg413> ZDB-PUB-100202-20
- cep131 (centrosomal protein 131): (disrupted) WT + MO1-cep131 ZDB-PUB-170525-8
- cep290 (centrosomal protein 290): (disrupted) WT + MO7-cep290 ZDB-PUB-110131-5
- cfap418 (cilia and flagella associated protein 418): (process quality) WT + MO2-cfap418 ZDB-PUB-160325-8
- chst6 (carbohydrate sulfotransferase 6): (decreased process quality) chst6<ibg1/ibg1> (AB) ZDB-PUB-241207-2; (decreased process quality) chst6<ibg3/ibg3> (AB) ZDB-PUB-241207-2
- crx (cone-rod homeobox): (process quality) WT + MO3-crx ZDB-PUB-160325-8; (disrupted) WT + MO1-crx ZDB-PUB-110207-15; (disrupted) WT + MO3-crx ZDB-PUB-100330-16; 1 more
- cyp20a1 (cytochrome P450 family 20 subfamily A member 1): (decreased process quality) TL + MO1-cyp20a1 ZDB-PUB-160209-9
- dada: (quality) dada<s503> ZDB-PUB-060503-2
- dln: (quality) dln<s393> ZDB-PUB-060503-2; (quality) dln<s518> ZDB-PUB-060503-2
- dscaml1 (DS cell adhesion molecule like 1): (onset quality) dscaml1<vt1/vt1> (AB/TL) ZDB-PUB-191108-5
- edpo: (quality) edpo<s371> ZDB-PUB-060503-2
- elovl4b (ELOVL fatty acid elongase 4b): (decreased process quality) elovl4b<z210/z210> (AB) ZDB-PUB-240212-4
- eys (EGF-like photoreceptor maintenance factor): (decreased process quality) eys<rmc101/rmc101> (TL) ZDB-PUB-180728-4
- gnat2 (G protein subunit alpha transducin 2): (quality) gnat2<s377> ZDB-PUB-060503-2
- gne (glucosamine (UDP-N-acetyl)-2-epimerase/N-acetylmannosamine kinase): (increased magnitude) gne<rm4/rm4> ZDB-PUB-221115-3
- gucy2d (guanylate cyclase 2D, retinal): (quality) gucy2d<s125> ZDB-PUB-060503-2; (quality) gucy2d<s376> ZDB-PUB-060503-2
- laj: (quality) laj<s304> ZDB-PUB-060503-2
- lpar3 (lysophosphatidic acid receptor 3): (behavioral quality of a process) lpar3<cy52/cy52> ZDB-PUB-200426-2
- mak (male germ cell-associated kinase): (disrupted) WT + MO1-mak ZDB-PUB-210915-4; (disrupted) WT + MO3-mak ZDB-PUB-210915-4; (disrupted) WT + MO2-mak ZDB-PUB-210915-4
- mzr: (quality) mzr<s130> ZDB-PUB-060503-2
- nebo: (quality) nebo<s342> ZDB-PUB-060503-2
- nr3c1 (nuclear receptor subfamily 3, group C, member 1 (glucocorticoid receptor)): (decreased process quality) nr3c1<s357/s357> ZDB-PUB-121102-24
- otpa (orthopedia homeobox a): (disrupted) otpa<m866/m866> ZDB-PUB-121004-14
- panx1a (pannexin 1a): (process quality) panx1a<yku1/yku1> ZDB-PUB-200615-5
- pappaa (pregnancy-associated plasma protein A, pappalysin 1a): (process quality) pappaa<p170/p170> (TL) ZDB-PUB-180510-2
- pcare1 (photoreceptor cilium actin regulator 1): (decreased process quality) pcare1<rmc100/rmc100> ZDB-PUB-180628-8
- pcdh19 (protocadherin 19): (decreased occurrence) pcdh19<os50/os50> ZDB-PUB-151125-5; (decreased occurrence) pcdh19<os51/os51> ZDB-PUB-151125-5; (decreased occurrence) pcdh19<os52/os52> ZDB-PUB-151125-5
- pde6c (phosphodiesterase 6C, cGMP-specific, cone, alpha prime): (decreased occurrence) pde6c<w59/w59> ZDB-PUB-160302-1; (decreased occurrence) WT + MO1-pde6c ZDB-PUB-170818-3
- pdhb (pyruvate dehydrogenase E1 subunit beta): (decreased rate) pdhb<tp89/tp89> ZDB-PUB-100910-48
- pdx1 (pancreatic and duodenal homeobox 1): (decreased process quality) pdx1<sa280/sa280> ZDB-PUB-211202-10
- per2 (period circadian clock 2): (decreased occurrence) per2<sus002/sus002> ZDB-PUB-180330-4
- plk4 (polo-like kinase 4 (Drosophila)): (process quality) AB/TU + MO2-plk4 + MO3-plk4 ZDB-PUB-170214-276
- poc5 (POC5 centriolar protein homolog (Chlamydomonas)): (process quality) TL + MO3-poc5 ZDB-PUB-171223-8; (process quality) TL + MO4-poc5 ZDB-PUB-171223-8
- rbm24a (RNA binding motif protein 24a): (process quality) WT + MO6-rbm24a ZDB-PUB-210128-1
- sacs (sacsin molecular chaperone): (disrupted) sacs<irc1/irc1> ZDB-PUB-250109-210
- slc7a14a (solute carrier family 7 member 14a): (disrupted) WT + MO1-slc7a14a ZDB-PUB-140513-270
- snev: (quality) snev<s102> ZDB-PUB-060503-2
- stil (STIL centriolar assembly protein): (process quality) stil<da15/+> ZDB-PUB-000309-36
- trnt1 (tRNA nucleotidyl transferase, CCA-adding, 1): (disrupted) WT + MO1-trnt1 ZDB-PUB-151024-2
- tyr (tyrosinase): (process quality) tyr<ck112a/ck112a> ZDB-PUB-161102-1
- unm_t30145: (disrupted) unm_t30145<t30145> (TU) ZDB-PUB-060606-1; (quality) unm_t30145<t30145> (TU) ZDB-PUB-060606-1
- unm_t30146: (disrupted) unm_t30146<t30146> (TU) ZDB-PUB-060606-1; (quality) unm_t30146<t30146> (TU) ZDB-PUB-060606-1
- unm_t30149: (quality) unm_t30149<t30149> (TU) ZDB-PUB-060606-1; (disrupted) unm_t30149<t30149> (TU) ZDB-PUB-060606-1
- unm_t30150: (quality) unm_t30150<t30150> (TU) ZDB-PUB-060606-1; (disrupted) unm_t30150<t30150> (TU) ZDB-PUB-060606-1
- unm_t30172: (quality) unm_t30172<t30172> (TU) ZDB-PUB-060606-1; (disrupted) unm_t30172<t30172> (TU) ZDB-PUB-060606-1
- unm_t30185: (quality) unm_t30185<t30185> (TU) ZDB-PUB-060606-1; (disrupted) unm_t30185<t30185> (TU) ZDB-PUB-060606-1
- unm_t30186: (quality) unm_t30186<t30186> (TU) ZDB-PUB-060606-1
- unm_t30187: (quality) unm_t30187<t30187> (TU) ZDB-PUB-060606-1
- unm_t30188: (quality) unm_t30188<t30188> (TU) ZDB-PUB-060606-1
- unm_t30189: (quality) unm_t30189<t30189> (TU) ZDB-PUB-060606-1
- unm_t30190: (quality) unm_t30190<t30190> (TU) ZDB-PUB-060606-1
- unm_t30215: (disrupted) unm_t30215<t30215> (TU) ZDB-PUB-060606-1; (quality) unm_t30215<t30215> (TU) ZDB-PUB-060606-1
- unm_t30216: (quality) unm_t30216<t30216> (TU) ZDB-PUB-060606-1; (disrupted) unm_t30216<t30216> (TU) ZDB-PUB-060606-1
- unm_t30217: (quality) unm_t30217<t30217> (TU) ZDB-PUB-060606-1
- unm_t30247: (quality) unm_t30247<t30247> (TU) ZDB-PUB-060606-1; (disrupted) unm_t30247<t30247> (TU) ZDB-PUB-060606-1
- unm_t30271: (disrupted) unm_t30271<t30271> (TU) ZDB-PUB-060606-1; (quality) unm_t30271<t30271> (TU) ZDB-PUB-060606-1
- unm_t30272: (quality) unm_t30272<t30272> (TU) ZDB-PUB-060606-1; (disrupted) unm_t30272<t30272> (TU) ZDB-PUB-060606-1
- unm_t30273: (quality) unm_t30273<t30273> (TU) ZDB-PUB-060606-1; (disrupted) unm_t30273<t30273> (TU) ZDB-PUB-060606-1
- unm_t30286: (disrupted) unm_t30286<t30286> (TU) ZDB-PUB-060606-1; (quality) unm_t30286<t30286> (TU) ZDB-PUB-060606-1
- unm_t30287: (disrupted) unm_t30287<t30287> (TU) ZDB-PUB-060606-1; (quality) unm_t30287<t30287> (TU) ZDB-PUB-060606-1
- unm_t30288: (quality) unm_t30288<t30288> (TU) ZDB-PUB-060606-1; (disrupted) unm_t30288<t30288> (TU) ZDB-PUB-060606-1
- unm_t30289: (quality) unm_t30289<t30289> (TU) ZDB-PUB-060606-1; (disrupted) unm_t30289<t30289> (TU) ZDB-PUB-060606-1
- unm_t30290: (quality) unm_t30290<t30290> (TU) ZDB-PUB-060606-1
- unm_t30302: (disrupted) unm_t30302<t30302> (TU) ZDB-PUB-060606-1; (quality) unm_t30302<t30302> (TU) ZDB-PUB-060606-1
- unm_t30303: (disrupted) unm_t30303<t30303> (TU) ZDB-PUB-060606-1; (quality) unm_t30303<t30303> (TU) ZDB-PUB-060606-1
- unm_t30304: (quality) unm_t30304<t30304> (TU) ZDB-PUB-060606-1; (disrupted) unm_t30304<t30304> (TU) ZDB-PUB-060606-1
- unm_t30305: (disrupted) unm_t30305<t30305> (TU) ZDB-PUB-060606-1; (quality) unm_t30305<t30305> (TU) ZDB-PUB-060606-1
- unm_t30306: (disrupted) unm_t30306<t30306> (TU) ZDB-PUB-060606-1; (quality) unm_t30306<t30306> (TU) ZDB-PUB-060606-1
- unm_t30315: (quality) unm_t30315<t30315> (TU) ZDB-PUB-060606-1
- unm_t30316: (quality) unm_t30316<t30316> (TU) ZDB-PUB-060606-1
- unm_t30317: (quality) unm_t30317<t30317> (TU) ZDB-PUB-060606-1
- unm_t30318: (quality) unm_t30318<t30318> (TU) ZDB-PUB-060606-1
- unm_t30398: (disrupted) unm_t30398<t30398> (TU) ZDB-PUB-060606-1; (quality) unm_t30398<t30398> (TU) ZDB-PUB-060606-1
- unm_t30416: (quality) unm_t30416<t30416> (TU) ZDB-PUB-060606-1; (disrupted) unm_t30416<t30416> (TU) ZDB-PUB-060606-1
- unm_t30417: (disrupted) unm_t30417<t30417> (TU) ZDB-PUB-060606-1; (quality) unm_t30417<t30417> (TU) ZDB-PUB-060606-1
- unm_t30418: (disrupted) unm_t30418<t30418> (TU) ZDB-PUB-060606-1; (quality) unm_t30418<t30418> (TU) ZDB-PUB-060606-1
- unm_t30444: (quality) unm_t30444<t30444> (TU) ZDB-PUB-060606-1
- unm_t30445: (quality) unm_t30445<t30445> (TU) ZDB-PUB-060606-1
- unm_t30465: (disrupted) unm_t30465<t30465> (TU) ZDB-PUB-060606-1; (quality) unm_t30465<t30465> (TU) ZDB-PUB-060606-1
- unm_t30509: (quality) unm_t30509<t30509> (TU) ZDB-PUB-060606-1
- unm_t30510: (quality) unm_t30510<t30510> (TU) ZDB-PUB-060606-1
- unm_t30511: (quality) unm_t30511<t30511> (TU) ZDB-PUB-060606-1
- unm_t30584: (quality) unm_t30584<t30584> (TU) ZDB-PUB-060606-1; (disrupted) unm_t30584<t30584> (TU) ZDB-PUB-060606-1
- unm_t30585: (disrupted) unm_t30585<t30585> (TU) ZDB-PUB-060606-1; (quality) unm_t30585<t30585> (TU) ZDB-PUB-060606-1
- unm_t30586: (disrupted) unm_t30586<t30586> (TU) ZDB-PUB-060606-1; (quality) unm_t30586<t30586> (TU) ZDB-PUB-060606-1
- unm_t30613: (quality) unm_t30613<t30613> (TU) ZDB-PUB-060606-1
- unm_t30637: (disrupted) unm_t30637<t30637> (TU) ZDB-PUB-060606-1; (quality) unm_t30637<t30637> (TU) ZDB-PUB-060606-1
- unm_t30638: (quality) unm_t30638<t30638> (TU) ZDB-PUB-060606-1; (disrupted) unm_t30638<t30638> (TU) ZDB-PUB-060606-1
- unm_t30639: (quality) unm_t30639<t30639> (TU) ZDB-PUB-060606-1; (disrupted) unm_t30639<t30639> (TU) ZDB-PUB-060606-1
- unm_t30694: (disrupted) unm_t30694<t30694> (TU) ZDB-PUB-060606-1; (quality) unm_t30694<t30694> (TU) ZDB-PUB-060606-1
- unm_t30757: (quality) unm_t30757<t30757> (TU) ZDB-PUB-060606-1
- unm_t30758: (absent) unm_t30758<t30758> (TU) ZDB-PUB-060606-1; (quality) unm_t30758<t30758> (TU) ZDB-PUB-060606-1
- unm_t30759: (quality) unm_t30759<t30759> (TU) ZDB-PUB-060606-1
- unm_t30762: (quality) unm_t30762<t30762> (TU) ZDB-PUB-060606-1
- unm_t30802: (quality) unm_t30802<t30802> (TU) ZDB-PUB-060606-1
- unm_t30978: (quality) unm_t30978<t30978> (TU) ZDB-PUB-060606-1
- unm_t30979: (quality) unm_t30979<t30979> (TU) ZDB-PUB-060606-1
- unm_t30980: (quality) unm_t30980<t30980> (TU) ZDB-PUB-060606-1
- vit (vitrin): (process quality) AB + MO1-vit ZDB-PUB-171205-16

Further genes annotated to more specific terms (71):
- arl13b (ARF like GTPase 13B)
- arl3l2 (ADP ribosylation factor like GTPase 3, like 2)
- atoh7 (atonal bHLH transcription factor 7)
- atp5if1a (ATP synthase inhibitory factor subunit 1a)
- atp6v0e1 (ATPase H+ transporting V0 subunit e1)
- bbs2 (Bardet-Biedl syndrome 2)
- celsr3 (cadherin, EGF LAG seven-pass G-type receptor 3)
- chn1 (chimerin 1)
- ctbp2a (C-terminal binding protein 2a)
- dagla (diacylglycerol lipase, alpha)
- ddc (dopa decarboxylase)
- dio3b (iodothyronine deiodinase 3b)
- dlat (dihydrolipoamide S-acetyltransferase (E2 component of pyruvate dehydrogenase complex))
- dpysl2b (dihydropyrimidinase like 2b)
- dzank1 (double zinc ribbon and ankyrin repeat domains 1)
- epb41l5 (erythrocyte membrane protein band 4.1 like 5)
- foxd1 (forkhead box D1)
- fzd4 (frizzled class receptor 4)
- gdf6a (growth differentiation factor 6a)
- get1 (guided entry of tail-anchored proteins factor 1)
- gja9a (gap junction protein alpha 9a)
- grk1b (G protein-coupled receptor kinase 1 b)
- grk7a (G protein-coupled receptor kinase 7a)
- hes4 (hes family bHLH transcription factor 4)
- ift54 (intraflagellar transport 54)
- ipo13b (importin 13b)
- kif5aa (kinesin family member 5A, a)
- lama1 (laminin subunit alpha 1)
- lamb1a (laminin subunit beta 1a)
- lamc1 (laminin subunit gamma 1)
- lhx2b (LIM homeobox 2b)
- lingo1b (leucine rich repeat and Ig domain containing 1b)
- lmx1bb (LIM homeobox transcription factor 1, beta b)
- lnc.cnib1
- mafba (MAF bZIP transcription factor Ba)
- mfrp (membrane frizzled-related protein)
- napbb (N-ethylmaleimide-sensitive factor attachment protein, beta b)
- ninl (ninein-like)
- nokr1
- nokr2
- nokr3
- nokr4
- opa1 (OPA1 mitochondrial dynamin like GTPase)
- pdzk1 (PDZ domain containing 1)
- per1b (period circadian clock 1b)
- pim1 (Pim-1 proto-oncogene, serine/threonine kinase)
- poc1b (POC1 centriolar protein B)
- prim1 (DNA primase subunit 1)
- prpf31 (PRP31 pre-mRNA processing factor 31 homolog (yeast))
- prpf4 (pre-mRNA splicing tri-snRNP complex factor PRPF4)
- prss56 (serine protease 56)
- psen1 (presenilin 1)
- rab28 (RAB28, member RAS oncogene family)
- rbp4l (retinol binding protein 4, like)
- rer1 (retention in endoplasmic reticulum sorting receptor 1)
- rlbp1a (retinaldehyde binding protein 1a)
- rlbp1b (retinaldehyde binding protein 1b)
- robo3 (roundabout, axon guidance receptor, homolog 3 (Drosophila))
- scn1lab (sodium channel, voltage-gated, type I like, alpha b)
- srpk3 (SRSF protein kinase 3)
- stra6l (STRA6-like)
- synj1 (synaptojanin 1)
- thrb (thyroid hormone receptor beta)
- tli
- unc119c (unc-119 lipid binding chaperone c)
- ush1c (Usher syndrome 1C)
- vhl (von Hippel-Lindau tumor suppressor)
- vps11 (VPS11 core subunit of CORVET and HOPS complexes)
- vps41 (VPS41 subunit of HOPS complex)
- wfs1a (Wolfram syndrome 1a (wolframin))
- wfs1b (Wolfram syndrome 1b (wolframin))

Identifier: GO:0007632
Synonyms: behavioral response to visual stimulus; behavioural response to visual stimulus; visual behaviour
Parent terms: is a behavior; is a response to light stimulus
Child terms with annotated genes: optokinetic behavior (85)
